# increased mature 25S rRNA level

Organism: Schizosaccharomyces pombe
Source: PomBase single-locus phenotype annotations

A cell phenotype observed in the vegetative growth phase of the life cycle in which the amount of the mature 25S rRNA measured in a cell is higher than normal.

Genes whose perturbation gives this phenotype (1):
- cid14 (TRAMP complex poly(A) polymerase subunit Cid14): cid14delta (deletion, transcript expression level) PMID:28541282

Identifier: FYPO:0006075
Synonyms: increased mature 25S rRNA level during vegetative growth; increased mature 25S rRNA transcript level
Parent terms: is a altered rRNA or precursor level; is a increased ncRNA level during vegetative growth
